# KEGG_EPITHELIAL_CELL_SIGNALING_IN_HELICOBACTER_PYLORI_INFECTION

Organism: Homo sapiens
Source: MSigDB 2026.2.Hs, KEGG legacy pathways

Epithelial cell signaling in Helicobacter pylori infection. Two major virulence factors of H. pylori are the vacuolating cytotoxin (VacA) and the cag type-IV secretion system (T4SS) and its translocated effector protein, cytotoxin-associated antigen A (CagA). VacA binds to lipid rafts and glycosylphosphatidylinositol-anchored proteins (GPI-APs) of the target cell membrane. After insertion into the plasma membrane, VacA channels are endocytosed and eventually reach late endosomal compartments, increasing their permeability to anions with enhancement of the electrogenic vacuolar ATPase (v-ATPase) proton pump. In the presence of weak bases, osmotically active acidotropic ions will accumulate in the endosomes. This leads to water influx and vesicle swelling, an essential step in vacuole formation. In addition, it is reported that the VacA cleavage product binds to the tyrosine phosphatase receptor zeta (Ptprz) on epithelial cells and the induced signaling leads to the phosphorylation of the G protein-coupled receptor kinase-interactor 1 (Git1) and induces ulcerogenesis in mice. The other virulence factor cag T4SS mediates the translocation of the effector protein CagA, which is subsequently phosphorylated by a Src kinase. Phosphorylated CagA interacts with the protein tyrosine phosphatase SHP-2, thus stimulating its phosphatase activity. Activated SHP-2 is able to induce MAPK signalling through Ras/Raf-dependent and -independent mechanisms. Deregulation of this pathway by CagA may lead to abnormal proliferation and movement of gastric epithelial cells.

Members (68):
HBEGF, MAP3K14, ATP6V0C, ATP6V1G2, CSK, ADAM10, MAPK12, ATP6V1C1, CXCR1, MAPK11, IKBKG, ATP6V0E1, RAC1, ATP6V0A2, NFKBIA, LYN, CXCR2, CCL5, CDC42, JUN, ATP6V1E1, MAPK13, ATP6V1E2, ATP6V0B, GIT1,
ATP6V1G3, MET, ATP6V0A1, MAPK14, CHUK, MAPK10, ATP6V1A, EGFR, MAP2K4, ATP6V0E2, ATP6V0D1, JAM3, PLCG1, JAM2, ATP6V1C2, ATP6V0A4, ATP6V1G1, MAPK8, CXCL8, CXCL1, ATP6V1F, NFKB1, TJP1, ADAM17, PTPN11,
PLCG2, TCIRG1, CASP3, ATP6V1B2, ATP6V1B1, ATP6AP1, IKBKB, ATP6V1D, NOD1, RELA, SRC, MAPK9, PAK1, PTPRZ1, IGSF5, F11R, ATP6V0D2, ATP6V1H

Exact source: hsa05120
